Organism: Macaca mulatta
Source: Gene Ontology annotations
Aspect: biological process
Evidence codes: IEA electronic annotation

Genes annotated directly (2):
- HTRA2 (HtrA serine peptidase 2): involved in, IEA
- VPS13C (vacuolar protein sorting 13 homolog C): involved in, IEA

GO term: negative regulation of type 2 mitophagy
Any process that stops, prevents or reduces the frequency, rate or extent of type 2 mitophagy.
Identifier: GO:1905090
Synonyms: negative regulation of Park2-mediated stimulation of mitophagy in response to mitochondrial depolarization; negative regulation of parkin-mediated stimulation of mitophagy in response to mitochondrial depolarization; negative regulation of PRKN-mediated stimulation of mitophagy in response to mitochondrial depolarization
Parent terms: is a negative regulation of mitophagy; is a regulation of type 2 mitophagy
Regulates: negatively regulates type 2 mitophagy
